Autosomal dominant myopia-midfacial retrusion-sensorineural hearing loss-rhizomelic dysplasia syndrome
Homo sapiens, Orphanet rare diseases and associated genes

A rare primary bone dysplasia characterized by micromelia with rhizomelic shortening, metaphyseal widening of the long bones, brachydactyly, small scapulae, micrognathia and thoracic insufficiency requiring tracheostomy and ventilation, and severe myopia and sensorineural hearing loss. Further dysmorphic craniofacial features include frontal bossing, proptosis, epicanthal folds, short nose, flat nasal bridge, anteverted nares, midfacial retrusion, and cleft palate.

Identifier: ORPHA:440354
Parent terms: is a Mesomelic and rhizo-mesomelic dysplasia; is a Rare syndromic genetic deafness; is a Type 11 collagen-related bone disorder

Associated genes (1):
- COL11A1 (collagen type XI alpha 1 chain): disease-causing germline mutation(s), PMID:25091507
